Organism: Homo sapiens
Source: Enrichr library Rare Diseases AutoRIF Gene Lists
Set type: genes associated with a disease
Resource: https://amp.pharm.mssm.edu/geneshot/

Genes (108):
PDGFRB, SMARCB1, POLE, MGMT, MYOD1, HDAC1, NANOG, MYC, NSF, GFAP, AIDA, ARHGEF1, EWSR1, SHH, EPCAM, SMARCA2, GLI1, AFP, CDK4, TNF, FH, SOX10, ALK, MLH1, MITF,
IDH1, ERG, CDKN2B, TP53, MIB1, PI3, NF1, PAX3, SCT, SOX2, BRCA1, CDKN2A, HDC, REN, GAN, CASP8, CEACAM5, NES, BAD, PBRM1, CDKN1A, SALL4, ATRX, MLANA, BCOR,
EZH2, BCR, NRAS, PTEN, PROM1, IGF1R, BCL2, DICER1, SMO, EGFR, DONSON, AGA, EFS, PAX8, MKI67, SMARCC1, CD68, HPR, TFE3, SMARCA4, NODAL, BAP1, SSX2, BRAF, FLI1,
GATA3, WT1, PAX2, KIT, MYCN, PDGFRA, IGF2, DUX4, NF2, CTNNB1, HMGA2, CDKN1B, ATM, AURKA, LIN28B, CD44, CD34, CDKN1C, CIC, ERBB2, VHL, LIN28A, CD99, SPP1, CCND1,
MTOR, MDM2, CASP3, BAX, KRAS, PIK3CA, ARID1A, ADM

Gene list: Rhabdoid tumor
